Organism: Danio rerio
Source: FishEnrichr library GO Biological Process GeneRIF Predicted zscore
Set type: genes predicted for the term from their co-expression with genes already linked to it

Genes (45):
nppa tnnt2a actn2b msrb3 avpr1aa pdha1b abrab rnf207b mul2 ldb2a ppp2r3a plekha7a nkx2-5 kcnh6a popdc1 aqp8a.1 mef2ca tgfb2 hspb7 actc2 pgk1 galr2b nppb bmp10 mcamb
tpm4a cap2 mustn1b mical2b mical2a gata5 avpr1ab lrrc39 smad9 popdc2 hspb11 tbx5a tbx20 opn4.1 olfm1b trim63a asic1a ldb3a hsp90aa1.2 pth4

Gene set: cardiac conduction system development (GO:0003161)
